Organism: Caenorhabditis elegans
Source: Gene Ontology annotations
Aspect: biological process
Evidence codes: IEA electronic annotation

Genes annotated directly (2):
- B0001.4 (putative uridine-cytidine kinase;uridine/cytidine kinase): involved in, IEA
- F19B6.1 (Phosphoribosyltransferase domain-containing protein;Uridine kinase): involved in, IEA

GO term: CMP biosynthetic process
The chemical reactions and pathways resulting in the formation of CMP, cytidine monophosphate.
Identifier: GO:0009224
Synonyms: CMP anabolism; CMP biosynthesis; CMP formation; CMP synthesis
Parent terms: is a pyrimidine ribonucleoside monophosphate biosynthetic process; is a pyrimidine ribonucleotide biosynthetic process; is a CMP metabolic process
